# mmu-miR-346

Organism: Mus musculus
Source: miRecords validated targets

Validated targets (1):
- Nrip1 (nuclear receptor interacting protein 1): PMID 19780716
